Organism: Homo sapiens
Source: Alliance of Genome Resources disease annotations
Evidence codes: IAGP association of genotype and phenotype; IEA electronic annotation

Associated genes (7):
- LHX3 (LIM homeobox 3): implicated via orthology, IEA based on Lhx3 (Mmu)
- EIF2S3 (eukaryotic translation initiation factor 2 subunit gamma): implicated via orthology, IEA based on GCD11 (Sce)
- MTHFR (methylenetetrahydrofolate reductase): implicated, IAGP PMID:21107737
- EIF2S3B (eukaryotic translation initiation factor 2 subunit gamma B): implicated via orthology, IEA based on GCD11 (Sce)
- HESX1 (HESX homeobox 1): implicated via orthology, IEA based on Hesx1 (Mmu)
- SMPD3 (sphingomyelin phosphodiesterase 3): implicated via orthology, IEA based on Smpd3 (Mmu)
- PROP1 (PROP paired-like homeobox 1): implicated via orthology, IEA based on Prop1 (Mmu) | implicated, IAGP PMID:9768691

Further genes annotated to more specific terms (26):
BTK, CSH1, CSH2, CSHL1, CYFIP1, DNA2, GH1, GH2, GHR, GHRH, GHRHR, GHSR, GLI2, HID1, IGFALS, LHX4, MAGEL2, OTX2, POU1F1, RNPC3, ROBO1, SOX1, SOX3, SPAG17, TBX19,
TG

Disease: hypopituitarism
A pituitary gland disease characterized by the decreased secretion of one or more of the eight hormones normally produced by the pituitary gland.
Identifier: DOID:9406
Synonyms: adenohypophyseal hyposecretion; anterior pituitary hyposecretion syndrome; pituitary hormone deficiency; pituitary hypofunction; pituitary insufficiency
Parent terms: is a pituitary gland disease
Child terms with annotated genes: isolated growth hormone deficiency (16); developmental and epileptic encephalopathy 105 (1); adrenocorticotropic hormone deficiency (1); Culler-Jones syndrome (1); holoprosencephaly 9 (1); Schaaf-Yang syndrome (2); combined pituitary hormone deficiency (9)
